# vestibulolateralis lobe

Organism: Danio rerio
Source: Alliance of Genome Resources curated wild-type expression
Aspect: zebrafish anatomy

Brain structure which is part of the cerebellum consists of the paired granular eminentia and the medial caudal lobe. From Neuroanatomy of the Zebrafish Brain.

Genes expressed here (6):
- gabbr1a (gamma-aminobutyric acid type B receptor subunit 1a): (Adult, immunohistochemistry) PMID:18633686
- gad2 (glutamate decarboxylase 2): (Adult, immunohistochemistry) PMID:18633686
- st8sia2 (ST8 alpha-N-acetyl-neuraminide alpha-2,8-sialyltransferase 2): (Adult, RNA in situ) PMID:18095350
- mpz (myelin protein zero): (Adult, immunohistochemistry) PMID:21452240
- oprd1b (opioid receptor, delta 1b): (Adult, RNA in situ) PMID:17170080
- oprk1 (opioid receptor, kappa 1): (Adult, RNA in situ) PMID:16842913

Further genes annotated to more specific terms (75):
or109-6 septin5a atoh1b pcdh17 id4 fat2 opn7a prok2 grm8a elavl3 or30bt1 grm1b opn7b opn6b opn8a znf536 grm4 septin8a dmbx1b opn8c anos1a prkcg cadm1a srrm4 anos1b
eomesa septin3 cadm2a septin8b septin5b grm5a id3 hemgn gabra1 ucp2 opn6a prkcbb prr12a mir219.1 barhl1b opn8b prr12b dyrk1ab mtbl fbrsl1 slc25a14 id2a cdh6 cadm2b slc25a27
dmbx1a septin10 or30bu1 grm2a nr1h3 opn7d kiss1ra atoh1c slc17a7a zbtb18 calb2b prkcab ncam1b dyrk1aa atxn7 adcyap1b stub1 opn7c pcdh19 cadm3 th auts2b slc17a6b cbln12 grm8b

Identifier: ZFA:0000307
Parent terms: is a anatomical entity; is a multi-tissue structure; part of cerebellum
Child terms with annotated genes: granular eminence (53); medial caudal lobe (49)
